Organism: Homo sapiens
Source: miEAA, GO Annotations indirect mature

microRNAs (540):
hsa-miR-155-5p, hsa-miR-31-3p, hsa-miR-4525, hsa-miR-6743-5p, hsa-miR-34c-5p, hsa-miR-148b-3p, hsa-miR-548h-3p, hsa-miR-7977, hsa-miR-4258, hsa-miR-940, hsa-miR-6785-5p, hsa-miR-1193, hsa-miR-130a-3p, hsa-miR-146a-5p, hsa-miR-6868-3p, hsa-miR-320a-3p, hsa-miR-6503-5p, hsa-miR-6788-5p, hsa-miR-3613-5p, hsa-miR-4527, hsa-miR-499b-5p, hsa-miR-1233-5p, hsa-miR-98-5p, hsa-miR-6797-5p, hsa-miR-30e-5p,
hsa-miR-130b-3p, hsa-miR-4538, hsa-miR-520b-3p, hsa-miR-584-5p, hsa-miR-153-5p, hsa-miR-200c-3p, hsa-miR-6720-5p, hsa-miR-4488, hsa-miR-9500, hsa-miR-4329, hsa-miR-369-3p, hsa-miR-4524b-3p, hsa-miR-1277-5p, hsa-miR-196a-3p, hsa-miR-1182, hsa-miR-30c-5p, hsa-miR-4455, hsa-miR-378j, hsa-miR-4325, hsa-miR-6817-3p, hsa-miR-3127-5p, hsa-miR-106a-3p, hsa-miR-4257, hsa-miR-129-5p, hsa-miR-4782-5p,
hsa-miR-635, hsa-miR-5009-5p, hsa-miR-1305, hsa-miR-665, hsa-miR-671-5p, hsa-miR-7160-5p, hsa-miR-4789-5p, hsa-miR-4735-5p, hsa-miR-520e-3p, hsa-miR-526b-3p, hsa-miR-363-3p, hsa-miR-551b-5p, hsa-miR-590-3p, hsa-miR-3613-3p, hsa-miR-6861-3p, hsa-miR-6716-5p, hsa-miR-520d-3p, hsa-miR-4316, hsa-miR-485-5p, hsa-miR-6778-3p, hsa-miR-8063, hsa-miR-6758-5p, hsa-miR-490-3p, hsa-miR-4752, hsa-miR-6794-5p,
hsa-miR-623, hsa-miR-6831-5p, hsa-miR-5582-3p, hsa-miR-1275, hsa-miR-34a-5p, hsa-miR-511-3p, hsa-miR-4729, hsa-miR-4762-5p, hsa-miR-6780b-3p, hsa-miR-7157-5p, hsa-miR-1296-5p, hsa-miR-660-5p, hsa-miR-4722-5p, hsa-miR-380-3p, hsa-miR-676-5p, hsa-miR-32-5p, hsa-miR-548u, hsa-miR-6828-5p, hsa-miR-1279, hsa-miR-5590-3p, hsa-miR-3689c, hsa-miR-627-3p, hsa-miR-6838-3p, hsa-miR-6079, hsa-miR-200a-3p,
hsa-miR-607, hsa-miR-302e, hsa-miR-30a-3p, hsa-miR-5697, hsa-miR-608, hsa-miR-302b-3p, hsa-miR-4684-3p, hsa-miR-4780, hsa-miR-149-5p, hsa-miR-4514, hsa-miR-454-3p, hsa-miR-4533, hsa-let-7c-3p, hsa-miR-7111-5p, hsa-miR-3685, hsa-miR-548g-5p, hsa-miR-338-3p, hsa-miR-26b-5p, hsa-miR-1237-5p, hsa-miR-6893-5p, hsa-miR-30b-3p, hsa-miR-4665-5p, hsa-miR-1294, hsa-miR-1273h-5p, hsa-miR-4696,
hsa-miR-30e-3p, hsa-miR-548g-3p, hsa-miR-105-5p, hsa-miR-185-5p, hsa-miR-6783-5p, hsa-miR-3126-5p, hsa-miR-4713-5p, hsa-miR-126-3p, hsa-miR-3658, hsa-miR-615-3p, hsa-miR-625-5p, hsa-miR-4728-5p, hsa-miR-6873-3p, hsa-miR-504-3p, hsa-miR-6864-5p, hsa-miR-5000-5p, hsa-miR-4275, hsa-miR-515-5p, hsa-miR-6799-5p, hsa-miR-3167, hsa-miR-200b-3p, hsa-miR-4428, hsa-miR-6129, hsa-let-7b-5p, hsa-miR-6511a-5p,
hsa-miR-6779-3p, hsa-miR-23a-3p, hsa-miR-4482-3p, hsa-miR-106b-5p, hsa-miR-4447, hsa-miR-149-3p, hsa-miR-1269b, hsa-miR-4663, hsa-miR-5006-3p, hsa-miR-6738-3p, hsa-miR-6133, hsa-miR-4668-5p, hsa-miR-4465, hsa-miR-6130, hsa-miR-4310, hsa-miR-145-5p, hsa-let-7c-5p, hsa-miR-574-5p, hsa-miR-8077, hsa-miR-30a-5p, hsa-miR-520c-3p, hsa-miR-3135b, hsa-miR-486-3p, hsa-miR-377-3p, hsa-miR-128-1-5p,
hsa-miR-6846-5p, hsa-miR-1323, hsa-miR-625-3p, hsa-miR-512-3p, hsa-miR-6516-5p, hsa-miR-495-3p, hsa-miR-7847-3p, hsa-miR-1299, hsa-miR-8064, hsa-miR-20b-5p, hsa-miR-302c-5p, hsa-miR-6499-3p, hsa-miR-139-5p, hsa-miR-3150b-3p, hsa-miR-335-3p, hsa-miR-130b-5p, hsa-miR-8485, hsa-miR-506-3p, hsa-miR-372-3p, hsa-miR-520a-3p, hsa-miR-4432, hsa-miR-4469, hsa-miR-4755-5p, hsa-miR-320b, hsa-miR-106b-3p,
hsa-miR-15b-3p, hsa-miR-7155-3p, hsa-miR-6732-3p, hsa-miR-1322, hsa-miR-6881-3p, hsa-miR-17-5p, hsa-miR-6834-5p, hsa-miR-1268b, hsa-miR-6501-5p, hsa-miR-3666, hsa-miR-5089-5p, hsa-miR-383-3p, hsa-miR-6822-3p, hsa-miR-5700, hsa-miR-6873-5p, hsa-miR-4286, hsa-miR-498-5p, hsa-miR-144-5p, hsa-miR-30c-2-3p, hsa-miR-1269a, hsa-miR-527, hsa-miR-93-5p, hsa-miR-335-5p, hsa-miR-6825-5p, hsa-miR-155-3p,
hsa-miR-1245b-3p, hsa-miR-340-5p, hsa-miR-1468-3p, hsa-miR-193b-3p, hsa-miR-6847-5p, hsa-miR-4481, hsa-miR-186-3p, hsa-miR-3913-5p, hsa-miR-3149, hsa-miR-3650, hsa-miR-411-3p, hsa-miR-6782-5p, hsa-miR-508-5p, hsa-miR-4801, hsa-miR-7108-3p, hsa-miR-3182, hsa-miR-7515, hsa-miR-6077, hsa-miR-30c-1-3p, hsa-miR-517-5p, hsa-miR-6807-5p, hsa-miR-4731-3p, hsa-miR-3614-5p, hsa-miR-5196-3p, hsa-miR-6867-3p,
hsa-miR-5008-5p, hsa-miR-3938, hsa-miR-548aj-3p, hsa-miR-223-3p, hsa-miR-6848-5p, hsa-miR-8070, hsa-miR-629-3p, hsa-miR-4649-3p, hsa-miR-6833-5p, hsa-miR-2467-3p, hsa-miR-4520-2-3p, hsa-miR-202-5p, hsa-miR-1321, hsa-miR-30b-5p, hsa-miR-1267, hsa-miR-548d-3p, hsa-miR-218-5p, hsa-miR-520g-3p, hsa-miR-4644, hsa-miR-4436b-5p, hsa-miR-212-5p, hsa-miR-142-5p, hsa-miR-6734-3p, hsa-miR-4311, hsa-miR-5011-5p,
hsa-miR-3122, hsa-miR-373-3p, hsa-miR-6832-5p, hsa-miR-451b, hsa-miR-450a-1-3p, hsa-miR-150-5p, hsa-miR-7-5p, hsa-miR-216b-5p, hsa-miR-4756-5p, hsa-miR-2110, hsa-miR-5696, hsa-miR-5680, hsa-miR-4723-5p, hsa-miR-4793-5p, hsa-miR-5688, hsa-miR-7-1-3p, hsa-miR-3667-3p, hsa-miR-744-3p, hsa-miR-4753-3p, hsa-miR-6856-5p, hsa-miR-548o-3p, hsa-miR-92b-3p, hsa-miR-548ah-3p, hsa-miR-7-2-3p, hsa-miR-887-5p,
hsa-miR-519d-3p, hsa-miR-6814-5p, hsa-miR-4747-5p, hsa-miR-3663-5p, hsa-miR-548z, hsa-miR-593-3p, hsa-miR-518a-5p, hsa-miR-107, hsa-miR-1268a, hsa-miR-7703, hsa-miR-1306-5p, hsa-miR-4779, hsa-miR-197-3p, hsa-miR-519e-5p, hsa-miR-378a-5p, hsa-miR-4768-5p, hsa-miR-4430, hsa-miR-6768-3p, hsa-miR-548x-5p, hsa-miR-6798-5p, hsa-miR-6502-5p, hsa-miR-6887-3p, hsa-miR-24-3p, hsa-miR-7159-3p, hsa-miR-6801-5p,
hsa-miR-5584-3p, hsa-miR-4662a-5p, hsa-miR-1249-5p, hsa-miR-3927-5p, hsa-miR-3936, hsa-miR-1292-3p, hsa-miR-1297, hsa-miR-6796-3p, hsa-miR-1-3p, hsa-miR-6779-5p, hsa-miR-6513-5p, hsa-miR-5087, hsa-miR-4775, hsa-miR-1228-3p, hsa-miR-4716-3p, hsa-miR-6778-5p, hsa-miR-9-3p, hsa-miR-3649, hsa-miR-29b-1-5p, hsa-miR-4295, hsa-miR-4267, hsa-miR-194-5p, hsa-miR-4693-3p, hsa-miR-6512-5p, hsa-miR-411-5p,
hsa-miR-5698, hsa-miR-6870-5p, hsa-miR-30d-5p, hsa-miR-4731-5p, hsa-miR-302a-3p, hsa-miR-20a-5p, hsa-miR-584-3p, hsa-miR-6883-5p, hsa-miR-548c-3p, hsa-miR-1301-5p, hsa-miR-5093, hsa-miR-141-5p, hsa-miR-3179, hsa-miR-4524a-3p, hsa-miR-455-3p, hsa-miR-224-3p, hsa-miR-4271, hsa-miR-6808-5p, hsa-miR-4784, hsa-miR-505-3p, hsa-miR-6871-5p, hsa-miR-3688-3p, hsa-miR-543, hsa-miR-4478, hsa-miR-1226-3p,
hsa-miR-548ae-3p, hsa-miR-6835-3p, hsa-miR-106a-5p, hsa-miR-301a-3p, hsa-miR-6827-5p, hsa-miR-95-5p, hsa-miR-6745, hsa-miR-222-3p, hsa-miR-4688, hsa-miR-3671, hsa-miR-1910-3p, hsa-miR-4725-3p, hsa-miR-6760-5p, hsa-miR-7110-3p, hsa-miR-6817-5p, hsa-miR-3136-3p, hsa-miR-3124-3p, hsa-miR-4739, hsa-miR-875-3p, hsa-miR-645, hsa-miR-876-5p, hsa-miR-5010-5p, hsa-miR-520h, hsa-miR-1288-5p, hsa-miR-6821-5p,
hsa-miR-324-3p, hsa-miR-5706, hsa-miR-4727-5p, hsa-miR-7107-3p, hsa-miR-4506, hsa-miR-6832-3p, hsa-miR-5100, hsa-miR-4703-5p, hsa-miR-5007-3p, hsa-miR-148a-3p, hsa-miR-3689b-3p, hsa-miR-367-5p, hsa-miR-1266-3p, hsa-miR-4423-5p, hsa-miR-1229-3p, hsa-miR-1296-3p, hsa-miR-128-3p, hsa-miR-6833-3p, hsa-miR-766-3p, hsa-miR-6875-5p, hsa-miR-6774-5p, hsa-miR-6731-5p, hsa-miR-128-2-5p, hsa-miR-548ac, hsa-miR-190a-3p,
hsa-miR-548aj-5p, hsa-miR-3145-5p, hsa-miR-544a, hsa-miR-132-3p, hsa-miR-300, hsa-miR-4284, hsa-miR-138-5p, hsa-miR-877-3p, hsa-miR-4306, hsa-miR-337-3p, hsa-miR-212-3p, hsa-miR-3675-3p, hsa-miR-3689a-3p, hsa-miR-124-3p, hsa-miR-6500-3p, hsa-miR-6780b-5p, hsa-miR-4753-5p, hsa-miR-367-3p, hsa-miR-1908-3p, hsa-miR-1252-3p, hsa-miR-4252, hsa-miR-6753-3p, hsa-miR-548aw, hsa-miR-548bb-3p, hsa-miR-3188,
hsa-miR-3927-3p, hsa-miR-765, hsa-miR-342-3p, hsa-miR-484, hsa-miR-6839-5p, hsa-miR-5196-5p, hsa-miR-203a-3p, hsa-miR-4799-5p, hsa-miR-548f-5p, hsa-miR-5001-3p, hsa-miR-5192, hsa-miR-370-5p, hsa-miR-6818-5p, hsa-miR-4692, hsa-miR-1236-3p, hsa-miR-331-3p, hsa-miR-802, hsa-miR-8058, hsa-miR-135a-5p, hsa-miR-204-5p, hsa-miR-548am-3p, hsa-miR-3202, hsa-miR-4769-3p, hsa-miR-6781-5p, hsa-miR-516b-5p,
hsa-miR-302c-3p, hsa-miR-876-3p, hsa-miR-519d-5p, hsa-miR-9-5p, hsa-miR-4684-5p, hsa-miR-4768-3p, hsa-miR-92a-3p, hsa-miR-4793-3p, hsa-miR-1827, hsa-miR-5695, hsa-miR-7106-5p, hsa-miR-3662, hsa-miR-412-3p, hsa-miR-7161-5p, hsa-miR-10a-5p, hsa-miR-10b-5p, hsa-miR-4422, hsa-miR-4697-5p, hsa-miR-103a-3p, hsa-miR-6780a-5p, hsa-miR-522-3p, hsa-miR-8085, hsa-miR-4510, hsa-miR-6127, hsa-miR-26a-5p,
hsa-miR-5589-5p, hsa-miR-140-3p, hsa-miR-7853-5p, hsa-miR-4651, hsa-miR-548x-3p, hsa-miR-211-5p, hsa-miR-7850-5p, hsa-miR-8071, hsa-miR-379-3p, hsa-miR-301b-3p, hsa-miR-548j-3p, hsa-miR-4472, hsa-miR-30d-3p, hsa-miR-3929, hsa-miR-4665-3p, hsa-miR-363-5p, hsa-miR-299-5p, hsa-miR-548aq-3p, hsa-miR-302d-3p, hsa-miR-6867-5p, hsa-miR-4745-5p, hsa-miR-3942-5p, hsa-miR-6128, hsa-miR-3942-3p, hsa-miR-4740-3p,
hsa-miR-4453, hsa-miR-142-3p, hsa-miR-25-3p, hsa-miR-4495, hsa-miR-580-5p, hsa-miR-423-5p, hsa-miR-122-5p, hsa-miR-4537, hsa-miR-3119, hsa-miR-6507-5p, hsa-miR-4529-3p, hsa-miR-6883-3p, hsa-miR-3652, hsa-let-7f-5p, hsa-miR-4305

microRNA set: actomyosin structure organization (GO:0031032)
